Set: cation homeostasis (GO:0055080)
Species: Drosophila melanogaster
Database: FlyEnrichr library GO Biological Process GeneRIF
Set type: genes linked to the term through PubMed papers that mention both

Genes (11):
- ATP7 (ATP7)
- Ir76b (Ionotropic receptor 76b)
- MCU (Mitochondrial calcium uniporter)
- Mvl (Malvolio)
- Nha1 (Na[+]/H[+] hydrogen antiporter 1)
- Nha2 (Na[+]/H[+] hydrogen antiporter 2)
- Rh5 (Rhodopsin 5)
- Rh6 (Rhodopsin 6)
- RyR (Ryanodine receptor)
- TrpA1 (Transient receptor potential cation channel A1)
- Zip89B (Zinc/iron regulated transporter-related protein 89B)
